GO term: protein localization to cell surface
Species: Dictyostelium discoideum
Database: Gene Ontology annotations
Description: A process in which a protein is transported to, or maintained in, a location within the external part of the cell wall and/or plasma membrane.
Identifier: GO:0034394
Synonyms: protein localisation at cell surface; protein localization at cell surface
Parent terms: is a intracellular protein localization
Aspect: biological process
Evidence codes: IMP mutant phenotype

Genes annotated directly (2):
- phg1a (TM9 protein A): acts upstream of or within, IMP (has input sibA) PMID:22219373
- sadA (substrate adhesion molecule): acts upstream of or within, IMP (has input sibA) PMID:22219373
